urea transmembrane transporter activity
Mus musculus, Gene Ontology annotations

Enables the transfer of urea from one side of a membrane to the other. Urea is the water soluble compound H2N-CO-NH2.

Identifier: GO:0015204
Parent terms: is a transmembrane transporter activity
Child terms with annotated genes: urea channel activity (4)
Aspect: molecular function
Evidence codes: IBA biological aspect of ancestor; IDA direct assay; IEA electronic annotation; IMP mutant phenotype; ISO sequence orthology; ISS sequence or structural similarity

Genes annotated directly (5):
- Aqp3 (aquaporin 3): enables, IBA
- Slc14a1 (solute carrier family 14 (urea transporter), member 1): enables, IMP PMID:11792714; IEA; IBA; ISO
- Slc14a2 (solute carrier family 14 (urea transporter), member 2): enables, IDA PMID:11029290; IDA PMID:12217874; IEA; IBA; 1 more
- Aqp9 (aquaporin 9): enables, ISS; IBA; ISO
- Aqp7 (aquaporin 7): enables, ISS; IBA; ISO

Further genes annotated to more specific terms (1):
- Aqp8 (aquaporin 8)
